# GABP 19822575 ChIP-Seq HepG2 Human

Organism: Homo sapiens
Source: Enrichr library ChEA 2022
Set type: target genes near binding peaks of a transcription factor in ChIP experiments
Resource: https://maayanlab.cloud/chea3/

Genes (2155):
A1BG AAAS AAK1 AARSD1 AATF ABCA3 ABCB10 ABCB9 ABCC11 ABCF1 ABCF3 ABHD10 ABHD5 ABHD8 ABT1 ACAA1 ACAD11 ACAT2 ACBD3 ACBD5 ACBD7 ACD ACIN1 ACOT8 ACP1
ACP2 ACSF3 ACSL3 ACTB ACTN4 ACTR1A ACTR2 ACVR2A ACYP1 ACYP2 ADAM10 ADAM17 ADAMTS13 ADAT1 ADAT2 ADI1 ADIPOR2 ADPRHL1 ADRM1 ADSL AFF2 AFG2B AFG3L2 AFTPH AGGF1
AGK AGPAT1 AGPAT5 AHCY AIFM3 AIP AK3 AKAP8 AKR1A1 AKR7A2 AKTIP ALAS1 ALDH7A1 ALDOA ALG12 ALG3 ALG5 ALG8 ALG9 ALKBH1 ALKBH2 ALKBH3 ALKBH4 ALKBH5 AMACR
AMZ2 ANAPC13 ANAPC2 ANAPC7 ANGPTL6 ANKHD1 ANKRD13D ANKRD16 ANKRD26 ANKRD37 ANKRD40 ANKRD54 ANKS3 AP1B1 AP1G2 AP1M1 AP2M1 AP3B1 AP3S2 APBA3 APBB2 APC APEH APLF APOLD1
APPL2 APRT AQR ARF1 ARFGAP1 ARFGAP3 ARFIP1 ARHGAP1 ARHGAP4 ARHGDIA ARHGEF18 ARHGEF7 ARID1A ARID3B ARID4A ARL16 ARL3 ARL6IP1 ARMC2 ARMC5 ARMC7 ARPC2 ARPC3 ARPC5L ARRDC3
ARSB ASAH2B ASB1 ASB6 ASB8 ASCC1 ASNSD1 ASPSCR1 ASRGL1 ASXL1 ASXL2 ATAD1 ATAD3A ATAD3B ATAD3C ATE1 ATG16L1 ATG16L2 ATG5 ATG7 ATIC ATL3 ATOH7 ATP13A1 ATP6V0B
ATP6V0C ATP6V0D1 ATP6V0E2 ATP6V1C1 ATP6V1D ATP6V1G1 ATP9A ATRN ATXN10 ATXN2 ATXN2L AUH AURKA AURKAIP1 AVEN AZI2 B3GALT4 B4GALT5 B4GALT7 B9D1 BAD BAG5 BAHCC1 BAIAP2 BAK1
BANP BBS10 BBS2 BBS4 BCAP31 BCDIN3D BCL10 BCL2L1 BCL2L2 BECN1 BET1L BIN3 BIRC6 BLOC1S2 BNIP2 BNIP3 BOP1 BPHL BRD2 BRD9 BRF2 BRSK1 BSN BTAF1 BTBD3
BTBD8 BTBD9 BTF3 BTRC BUB3 BUD13 BYSL C1GALT1C1 C1QBP C2CD3 CABIN1 CABLES2 CALR3 CALU CANT1 CAP1 CAPG CAPN10 CAPN7 CAPNS1 CAPZA2 CARS2 CASK CASKIN1 CASKIN2
CASZ1 CBFB CBLL1 CBLN3 CBX1 CBX4 CBX5 CBX8 CBY1 CC2D1B CCDC106 CCDC12 CCDC127 CCDC14 CCDC15 CCDC150 CCDC25 CCDC28B CCDC39 CCDC40 CCDC43 CCDC51 CCDC57 CCDC71 CCDC82
CCDC87 CCDC89 CCDC9 CCDC90B CCDC92 CCDC93 CCDC97 CCNC CCNE2 CCNI CCNJL CCNL1 CCNL2 CCNT1 CCNT2 CCT2 CD274 CD2BP2 CD320 CDC16 CDC27 CDC34 CDC37 CDC37L1 CDC42
CDC42BPB CDC42EP4 CDC7 CDCA3 CDCA5 CDH22 CDH4 CDK5 CDK5RAP1 CDK7 CDKL3 CDKN2AIP CDS2 CDT1 CEBPB CEBPZ CELSR3 CENPH CENPO CENPT CEP55 CFDP1 CFL1 CHAD CHCHD5
CHD1 CHD2 CHD9 CHERP CHID1 CHMP1A CHMP2A CHMP4A CHORDC1 CHPF CHUK CIC CIDEB CIMIP2A CINP CIRBP CLASP1 CLCN2 CLDN15 CLDN9 CLGN CLINT1 CLK3 CLN5 CLN8
CLNS1A CLPTM1L CLTC CNN2 CNNM2 CNOT10 CNOT4 CNPY3 COASY COCH COG3 COG6 COMMD2 COMMD5 COMMD8 COPA COPB2 COPE COPG2 COPS3 COPS7A COPS8 COQ10B COQ3 COQ7
CORO7 COX10 COX15 COX18 COX5B COX6A1 COX8A CPNE1 CPSF1 CPT1B CPT2 CREBZF CREM CRK CRLS1 CRTC1 CSAD CSE1L CSGALNACT2 CSNK1A1 CSNK1G1 CSNK2A1 CSNK2B CSTF2 CSTF3
CTBP1 CTDP1 CTNNBL1 CTR9 CTTN CUL3 CUL4A CUL7 CWC15 CYB561 CYCS CYP2E1 CYP4V2 CYTH1 CYTH2 D2HGDH DAD1 DAGLB DALRD3 DBNL DCAKD DCDC1 DCLRE1C DCP1A DCTN4
DCUN1D5 DDOST DDX1 DDX18 DDX19A DDX24 DDX27 DDX31 DDX46 DDX50 DDX55 DDX56 DEDD2 DERL2 DET1 DEXI DGUOK DHCR7 DHDDS DHRS2 DHRS7B DHX30 DHX34 DHX36 DHX57
DHX58 DHX8 DHX9 DIABLO DIAPH3 DIDO1 DIS3L2 DKK1 DLD DLGAP4 DLST DLX4 DMAP1 DMTF1 DNA2 DNAH7 DNAJA1 DNAJB12 DNAJB6 DNAJC1 DNAJC14 DNAJC2 DNAJC28 DNAJC5 DNAJC7
DNAJC9 DNM1L DNMT1 DNTTIP1 DNTTIP2 DOCK9 DOHH DOLPP1 DPF2 DPH1 DPH2 DPH3 DPM1 DPM2 DPM3 DPP3 DPP8 DPP9 DPY19L3 DPY19L4 DPY30 DPYSL2 DR1 DRG2 DSCC1
DSN1 DST DTD1 DTNBP1 DTYMK DUS1L DVL2 DYNLRB1 DYNLRB2 E2F6 EAPP EARS2 EBAG9 EBNA1BP2 ECD EDC3 EDC4 EDEM2 EEA1 EED EEF2 EEFSEC EFNA1 EHD1 EHMT2
EID2B EIF1 EIF1AD EIF2B1 EIF2B2 EIF2S2 EIF3A EIF3D EIF3G EIF3M EIF4B EIF4EBP2 EIF4G1 EIF5B EIF6 ELAC1 ELOF1 EMILIN1 EMILIN2 EML3 ENDOG ENO1 ENTPD6 EPB41 EPN3
EPS15L1 EPS8L2 ERCC3 ERCC4 ERCC5 ERCC6 ERGIC3 ERLIN1 ERRFI1 ETF1 ETV5 EXO1 EXOC2 EXOC7 EXOC8 EXOSC1 EXOSC10 EXOSC2 EXOSC3 EXOSC4 EXOSC5 EXT2 EYA3 EZH2 FADD
FADS1 FAF2 FAM114A2 FAM120B FAM133B FAM151B FAM161A FAM24B FAM32A FAM76B FAM8A1 FAM91A1 FANCA FANCD2 FANCI FANCL FANK1 FARSB FASTKD4 FBLIM1 FBRS FBXL12 FBXL17 FBXL18 FBXL22
FBXL6 FBXO15 FBXO21 FBXO22 FBXO28 FBXO31 FBXO33 FBXO38 FBXO42 FBXO5 FBXW11 FBXW2 FBXW8 FBXW9 FEM1B FGF19 FIBP FIGNL1 FIP1L1 FIZ1 FKBP14 FKBP15 FKBP1A FKBP2 FKBP7
FLYWCH1 FLYWCH2 FMC1 FOSB FOXH1 FRS2 FRS3 FTSJ3 FUBP3 FUT8 FYRD1 FZD4 G3BP2 G6PD GABARAPL2 GABPB1 GAL3ST3 GANAB GAPVD1 GART GATAD1 GATAD2A GCC2 GCLC GCOM1
GDAP1 GDAP2 GDE1 GEMIN4 GEMIN8 GEN1 GFM1 GFM2 GFOD2 GFPT1 GGA1 GHITM GIGYF2 GIT2 GLI4 GLRX3 GLRX5 GLT8D1 GMCL1 GNAI2 GNB1L GNG5 GNL1 GNL2 GNPDA2
GNPTAB GOLGA1 GOLGA2 GOLGA3 GOLGA8B GON4L GOPC GOSR1 GOSR2 GPAA1 GPATCH8 GPBP1 GPD1 GPI GPN2 GPR107 GPS2 GRB2 GRHPR GRIN1 GRK5 GRPEL2 GRSF1 GSK3B GSPT1
GSS GSTCD GSX2 GTF2A2 GTF2F1 GTF2I GTF3A GTF3C1 GTF3C2 GTF3C3 GTF3C5 GTPBP4 GTPBP8 GZF1 HACL2 HAT1 HBS1L HCFC1 HDAC4 HDHD2 HDHD3 HDLBP HEATR3 HEATR5B HECTD1
HEMK2 HERC4 HERPUD2 HES4 HEXIM1 HIBCH HINT1 HIRA HIRIP3 HLCS HM13 HMBS HMGN1 HMGN4 HNRNPC HNRNPF HNRNPH1 HNRNPL HNRNPM HNRNPU HP1BP3 HPS5 HSBP1 HSD17B10 HSP90AA1
HSPBP1 HSPD1 HTRA2 HUS1 HYAL2 HYLS1 ICMT ID1 ID2 IDE IDH3B IDI1 IFIT5 IFNAR1 IFNGR1 IFT172 IFT20 IFT25 IFT52 IFT54 IFT70A IFT74 IL4I1 IMMT IMPACT
ING2 INO80B INO80C INPP5K INSIG2 INTS1 INTS2 INTS3 INTS4 INTS7 IPMK IPO4 IPO7 IPO9 IPPK IRF3 IRGQ ISG20L2 ISY1 ITCH ITFG1 ITFG2 ITGAE ITGB1 ITGB1BP1
ITGB3BP ITPA JAG1 JAM3 JMJD4 JMJD6 JMJD8 JPH4 JRK JUNB JUP KAT5 KAZALD1 KBTBD4 KCNAB3 KCNC3 KCNH4 KCNN1 KCTD10 KCTD13 KCTD5 KHDRBS1 KIAA0319 KIAA0319L KIAA2013
KIF11 KIF16B KIF18A KIF20B KIF23 KIF2A KIF6 KIF9 KIFAP3 KIFC1 KIN KLC2 KLHDC2 KLHDC4 KLHL11 KLHL22 KLHL27 KPNA1 KPNA2 KRABD2 KRI1 KRIT1 KRT10 KRTCAP2 LAGE3
LARP4 LAS1L LBX2 LCA5L LCMT1 LCN12 LEMD2 LENG1 LENG8 LEPROTL1 LGTN LHPP LIG3 LIG4 LIM2 LLPH LMAN2 LMF2 LONP1 LPCAT2 LPCAT3 LPXN LRCH3 LRFN3 LRPAP1
LRRC1 LRRC20 LRRC26 LRRC27 LRRC47 LRRC58 LRRFIP2 LSG1 LSM1 LSM10 LSM12 LSM14B LSM2 LSM4 LSM5 LSM7 LSR LTV1 LUC7L LYAR LYPLA2 LZIC LZTFL1 M6PR MACROD2
MAD1L1 MAD2L1 MAGEF1 MAGI1 MAGOH MAK16 MAN1B1 MAN2C1 MANBAL MAP2K2 MAP2K5 MAP2K7 MAP3K11 MAP3K6 MAP3K7 MAPK14 MAPK1IP1L MAPK7 MAPK8IP3 MAPKAP1 MARCKSL1 MARK3 MAT2B MBD1 MBD3
MBTD1 MBTPS2 MCAT MCM2 MCM3AP MCM7 MCM8 MCPH1 MCRS1 MDC1 MEA1 MED10 MED15 MED17 MED18 MED22 MED23 MED31 MED4 MED8 MEF2A MEF2B MELK MEMO1 MESP2
METTL2A METTL6 METTL9 MGA MGAT1 MIB2 MIDN MIF MINK1 MINPP1 MIPOL1 MKNK1 MKNK2 MKRN1 MKRN2 MKS1 MLH3 MLLT1 MMAA MMP14 MMRN2 MOAP1 MOCS2 MON1B MORC3
MORF4L1 MORN1 MORN5 MPHOSPH10 MPHOSPH6 MPL MPV17 MPZ MPZL3 MRFAP1 MRFAP1L1 MRPL12 MRPL14 MRPL15 MRPL16 MRPL17 MRPL18 MRPL21 MRPL23 MRPL24 MRPL27 MRPL28 MRPL3 MRPL33 MRPL36
MRPL39 MRPL43 MRPL44 MRPL45 MRPL48 MRPL51 MRPL52 MRPS10 MRPS18A MRPS21 MRPS23 MRPS25 MRPS26 MRPS31 MRPS33 MRPS34 MRS2 MSH6 MSRA MST1 MT1A MTCH2 MTF1 MTFMT MTG1
MTHFD1 MTHFR MTHFSD MTIF2 MTIF3 MTMR14 MTMR2 MTMR4 MTMR9 MTRF1L MTX2 MUL1 MYBBP1A MYBL1 MYBL2 MYCBP MYCBP2 MYH10 MYO18A MYO19 MYO1D MYOM3 N4BP1 NACA NADK
NAGK NAMPT NAPB NAPEPLD NAPG NAT9 NBPF1 NBPF3 NCAPD3 NCAPG NCBP2 NCOA5 NDEL1 NDFIP2 NDUFA12 NDUFA6 NDUFAB1 NDUFB7 NDUFB8 NDUFC2 NDUFS1 NDUFS7 NDUFS8 NEDD1 NEDD8
NEK9 NF1 NFIC NFX1 NFXL1 NFYA NGDN NGRN NHSL3 NIPA2 NIPBL NKD1 NME1 NME3 NOB1 NOC2L NOC3L NOL10 NOL12 NOL7 NOLC1 NOM1 NOSIP NPAS3 NPLOC4
NR0B2 NR1D1 NR1H2 NR5A2 NRAS NSFL1C NSL1 NSMCE1 NSMCE4A NSUN2 NSUN5 NSUN6 NT5C NT5DC2 NTAN1 NTHL1 NUBP1 NUBPL NUDCD2 NUDCD3 NUDT15 NUDT21 NUDT5 NUDT7 NUF2
NUP107 NUP153 NUP155 NUP160 NUP214 NUP37 NUP50 NUP54 NUP85 NXF1 NXT1 OAZ1 OAZ2 OCLN OMA1 OPA1 OSBP OSBPL7 OSCAR OSR1 OTUB1 OTUD5 OTUD7B P4HB PABPC1L
PACS2 PAFAH1B2 PAICS PAIP2 PALB2 PANK2 PANK3 PANK4 PAPOLA PAPSS1 PARD6B PARK7 PARL PARN PARP11 PARS2 PASK PATL1 PAX9 PBLD PBX2 PBXIP1 PCBP1 PCBP2 PCCB
PCDH12 PCDH8 PCGF6 PCIF1 PCMTD2 PCYT1A PCYT2 PDAP1 PDCD2 PDCD2L PDCD5 PDCD6 PDCD6IP PDCD7 PDCL3 PDE11A PDE4DIP PDE6D PDF PDHB PDIA5 PDPK1 PDRG1 PDSS1 PDXDC1
PDXK PDZD11 PEF1 PELO PEMT PEX11A PEX12 PEX16 PFDN2 PFDN5 PFKFB4 PGAM1 PGAM5 PGAP1 PGBD2 PGGT1B PGM2L1 PGRMC2 PGS1 PHB2 PHF12 PHF14 PHKA2 PHOSPHO2 PHRF1
PIAS4 PIBF1 PICK1 PID1 PIGF PIGG PIGH PIGM PIGO PIGT PIGV PIH1D1 PIM3 PINK1 PIP5K1B PITPNB PITPNM1 PITX3 PLEKHB2 PLEKHH3 PLEKHJ1 PLK1 PLK4 PLRG1 PM20D2
PMF1 PMS1 PMS2 PNKD PNKP PNRC1 POFUT2 POGZ POLA2 POLD1 POLDIP2 POLDIP3 POLE4 POLG2 POLI POLL POLR1B POLR1C POLR2C POLR2I POLR3B POLR3D POLR3E POLR3H POLRMT
POM121 POM121C POMP POMT1 POP4 POP7 POU2F1 PPA1 PPA2 PPIB PPID PPIF PPIG PPIH PPIL1 PPIL2 PPIL3 PPIL4 PPM1D PPM1G PPP1CB PPP1R10 PPP1R11 PPP1R14B PPP1R15B
PPP1R1B PPP2CA PPP2R3B PPP2R3C PPP2R5D PPP4C PPP5C PPP6C PPT1 PRDM12 PRDM15 PRDM4 PREB PRIM1 PRKAB1 PRKAG1 PRKDC PRKG1 PRMT2 PRP4K PRPF18 PRPF19 PRPF3 PRPF38B PRPF39
PRPF4 PRPF40A PRPF6 PRR7 PRRT2 PRRT3 PRSS27 PSD PSMA6 PSMB7 PSMC1 PSMC3IP PSMD11 PSMD12 PSMD14 PSMD6 PSMD7 PSMD9 PSME1 PSMF1 PSMG3 PSTK PTBP1 PTGR2 PTK2
PTK6 PTMA PTPN1 PTPN2 PTPN21 PTPN4 PTRH2 PTTG1IP PUF60 PUM1 PURB PVR PYGL QPCTL QTGAL QTRT1 RAB10 RAB11A RAB18 RAB1A RAB23 RAB24 RAB35 RAB3GAP2 RAB40C
RAB4A RAB5A RAB5C RAB7A RAB8A RABEPK RABGAP1 RABGEF1 RABIF RAD1 RAD21 RAD23A RAD23B RAD54L2 RAE1 RALA RALY RANBP3 RAP2C RARS2 RASSF1 RASSF4 RAVER1 RB1 RB1CC1
RBAK RBBP8 RBBP9 RBCK1 RBL2 RBM14 RBM28 RBM34 RBM38 RBM4B RBMX2 RC3H2 RCBTB2 RCHY1 RDH14 REEP4 RELB REXO4 RFC2 RFC4 RFESD RFNG RFX1 RFX3 RGP1
RGS20 RHOA RHOB RING1 RIOK1 RIOK3 RIPK1 RIPK2 RMND1 RMND5B RNASEH1 RNASEH2C RNASEK RNF114 RNF130 RNF145 RNF149 RNF185 RNF19A RNF19B RNF20 RNF216 RNF24 RNF25 RNF38
RNF4 RNF41 RNF6 RNF8 RNH1 RNPS1 ROMO1 ROPN1L RPAP1 RPE RPIA RPL13 RPL14 RPL18A RPL27 RPL27A RPL28 RPL29 RPL30 RPL37 RPL41 RPL7L1 RPLP1 RPN2 RPP14
RPRD2 RPS12 RPS13 RPS14 RPS15 RPS15A RPS16 RPS19 RPS19BP1 RPS2 RPS20 RPS21 RPS25 RPS3 RPS6KA2 RPS6KB2 RPS6KC1 RPS7 RPUSD4 RRAD RRAGA RRN3 RRP1 RRP15 RRS1
RSBN1 RSL1D1 RSPH3 RSU1 RTEL1 RTKN2 RTTN RUVBL1 RWDD1 RWDD2B S100A13 SACK1E SACK1H SAFB2 SAMHD1 SAMM50 SAP18 SAP30L SAR1A SAR1B SART1 SART3 SBF2 SBNO2 SCAMP4
SCAND1 SCFD1 SCLY SCML1 SCO1 SCO2 SCRN3 SDAD1 SDCBP SDCBP2 SDF4 SDHB SEC11A SEC13 SEC14L1 SEC22B SEC22C SEC23B SEC23IP SEC24A SEC24C SEC24D SEC31A SEC61A2 SEC61G
SECISBP2 SECTM1 SEH1L SENP1 SENP7 SERBP1 SERINC1 SERINC4 SERP1 SESN1 SETD4 SETD6 SF3A1 SF3A3 SF3B1 SF3B4 SFT2D1 SFT2D3 SGCA SGMS1 SGTA SH2B1 SH2D3C SH3BP5L SHARPIN
SHC1 SHOC2 SHOX2 SHQ1 SIAH1 SIN3B SIPA1L3 SIRT3 SIRT5 SIRT6 SIRT7 SIX5 SLC13A3 SLC15A4 SLC16A1 SLC20A2 SLC25A10 SLC25A11 SLC25A15 SLC25A20 SLC25A21 SLC25A32 SLC25A46 SLC25A6 SLC27A5
SLC2A1 SLC2A11 SLC30A5 SLC30A6 SLC33A1 SLC34A3 SLC35A3 SLC35B3 SLC35B4 SLC35D1 SLC35E1 SLC35E3 SLC35H1 SLC37A4 SLC38A10 SLC39A10 SLC39A13 SLC39A3 SLC39A6 SLC39A7 SLC3A2 SLC44A1 SLC4A1AP SLC67A2 SLC75A1
SLC9A3 SLCO4A1 SLU7 SMAD4 SMAP1 SMAP2 SMARCA4 SMARCAD1 SMARCB1 SMARCC1 SMARCD2 SMG7 SMPDL3A SMUG1 SNAP23 SNAPC4 SNF8 SNIP1 SNRK SNRPB SNRPB2 SNRPC SNRPE SNRPN SNX12
SNX14 SNX16 SNX3 SOCS1 SOS1 SOX12 SP2 SP3 SPAG8 SPAST SPATA2 SPATA21 SPATS2 SPECC1L SPEN SPG11 SPG7 SPHK1 SPOP SPOPL SPPL2A SPRY4 SPTBN4 SPTLC1 SPTLC2
SPTY2D1 SRA1 SRBD1 SRCAP SREBF1 SRP14 SRP19 SRP54 SRP72 SRPK1 SRPRB SRRM1 SS18L1 SSB SSBP1 SSH1 SSH2 ST13 ST7L STAG1 STAM2 STAMBP STARD10 STARD6 STARD7
STAT1 STIM2 STK11IP STK16 STK25 STK35 STK4 STMN3 STOML1 STRN3 STT3B STUB1 STX10 STX12 STX16 STX18 STX1A STX4 STX5 STXBP1 STXBP5 STXBP6 STYXL1 SUCLA2 SULT6B1
SUMO1 SUPT16H SUPT3H SUPT4H1 SURF6 SYF2 SYMPK SYNGAP1 SYNJ1 SYS1 SYT17 SYVN1 TAF12 TAF13 TAF1B TAF1C TAF3 TAF6L TAF7 TAOK1 TAPBP TAS1R1 TASP1 TATDN1 TAX1BP1
TAX1BP3 TBC1D10B TBC1D15 TBC1D20 TBC1D22A TBC1D5 TBC1D7 TBCA TBCCD1 TBCE TBK1 TBP TBPL1 TCEA2 TCOF1 TDRD7 TEKT2 TEX261 TFAM TFB1M TFB2M TFCP2 TFDP1 TFG TFIP11
TGDS TGFB1I1 TGFBRAP1 TGIF2 TGM1 THADA THAP1 THAP4 THAP5 THAP7 THEM4 THOC3 THOC5 THTPA THUMPD3 TIGD1 TIGD6 TIMM10 TIMM13 TIMM8B TINF2 TIPRL TK2 TLN1 TM2D3
TM9SF2 TM9SF3 TM9SF4 TMBIM6 TMED3 TMED5 TMED9 TMEM101 TMEM106C TMEM127 TMEM128 TMEM131 TMEM134 TMEM139 TMEM141 TMEM143 TMEM145 TMEM14A TMEM161B TMEM170A TMEM170B TMEM175 TMEM186 TMEM192 TMEM203
TMEM216 TMEM219 TMEM222 TMEM39A TMEM41A TMEM41B TMEM52 TMEM63A TMEM68 TMEM69 TNKS TNKS2 TNPO3 TNRC6A TOB2 TOLLIP TOMM20 TOMM22 TOMM5 TOMM7 TOP1 TOP3A TOP3B TOPBP1 TOPORS
TOR1A TOR1AIP2 TOR1B TPCN2 TPD52L2 TPM1 TPM3 TPRG1L TPRKB TPX2 TRAF7 TRAIP TRAM1 TRAM1L1 TRAPPC10 TRAPPC3 TRAPPC6B TRAPPC9 TRDMT1 TRIM23 TRIM27 TRIM28 TRIM3 TRIM35 TRIM37
TRIM39 TRIM4 TRIM41 TRIM65 TRIO TRIP12 TRIT1 TRMT11 TRMT2A TRMT2B TRMU TRNAU1AP TRPC4AP TRPT1 TRUB2 TSEN2 TSG101 TSGA10 TSLIG1 TSLIG3A TSLIG3B TSNAX TSPAN3 TSR1 TSSC4
TSSK6 TTC13 TTC14 TTC17 TTC23L TTC32 TTC4 TTLL1 TTLL12 TTLL8 TTLL9 TTPAL TUBD1 TUBG2 TUBGCP2 TUBGCP6 TUFM TUT1 TWF2 TXLNA TXN2 TXNDC11 TXNDC5 TXNL1 U2AF1
U2AF2 UBA2 UBA52 UBA6 UBAC1 UBAC2 UBE2F UBE2G2 UBE2J2 UBE2N UBE2T UBE2V1 UBE2V2 UBE4A UBE4B UBL7 UBLCP1 UBOX5 UBR3 UBXN2B UBXN6 UBXN8 UCK1 UFC1 UGDH
UIMC1 UNC13A UNC45A UNKL UPF1 UPF2 UQCRC1 UQCRFS1 URB1 URM1 UROC1 UROS USE1 USO1 USP10 USP19 USP30 USP32 USP33 USP39 USP42 USPL1 UTP23 UTP6 VAPB
VARS2 VASH1 VCF1 VCF2 VDAC2 VDAC3 VGF VMA22 VPS13A VPS13B VPS13C VPS25 VPS28 VPS37C VPS39 VPS45 VPS4B VPS53 VRK3 VSNL1 VTA1 WAC WAS WDFY2 WDR13
WDR18 WDR26 WDR27 WDR35 WDR36 WDR4 WDR43 WDR45 WDR5 WDR53 WDR55 WDR73 WDR82 WDR90 WIPF2 WIPI2 WNT3 WWOX WWP1 XPO5 XRCC1 XRCC2 XRCC5 XRN2 YEATS4
YES1 YIPF2 YIPF5 YKT6 YLPM1 YME1L1 YRDC YWHAB YY1AP1 ZBTB11 ZBTB17 ZBTB2 ZBTB34 ZBTB4 ZBTB41 ZBTB43 ZC3H15 ZC3H18 ZC3H6 ZC3H8 ZCCHC9 ZCWPW1 ZDHHC12 ZDHHC17 ZDHHC4
ZDHHC6 ZDHHC7 ZER1 ZFAND2A ZFAND3 ZFAT ZFC3H1 ZFP41 ZFP62 ZFR ZFYVE16 ZFYVE27 ZGPAT ZKSCAN1 ZKSCAN2 ZMAT5 ZMPSTE24 ZMYM1 ZMYM4 ZMYND12 ZNF10 ZNF12 ZNF121 ZNF133 ZNF134
ZNF14 ZNF143 ZNF148 ZNF16 ZNF165 ZNF18 ZNF182 ZNF184 ZNF195 ZNF200 ZNF202 ZNF205 ZNF219 ZNF227 ZNF23 ZNF232 ZNF248 ZNF251 ZNF256 ZNF26 ZNF264 ZNF266 ZNF281 ZNF296 ZNF3
ZNF319 ZNF324B ZNF329 ZNF333 ZNF34 ZNF341 ZNF384 ZNF394 ZNF396 ZNF397 ZNF41 ZNF410 ZNF419 ZNF428 ZNF45 ZNF460 ZNF461 ZNF483 ZNF485 ZNF503 ZNF513 ZNF518A ZNF527 ZNF528 ZNF529
ZNF530 ZNF543 ZNF544 ZNF546 ZNF547 ZNF549 ZNF550 ZNF551 ZNF554 ZNF557 ZNF558 ZNF561 ZNF564 ZNF569 ZNF572 ZNF579 ZNF580 ZNF583 ZNF584 ZNF593 ZNF596 ZNF598 ZNF599 ZNF606 ZNF620
ZNF622 ZNF623 ZNF638 ZNF652 ZNF668 ZNF669 ZNF692 ZNF696 ZNF7 ZNF707 ZNF718 ZNF74 ZNF768 ZNF77 ZNF770 ZNF773 ZNF778 ZNF787 ZNF79 ZNF800 ZNF837 ZNF84 ZNF846 ZNFX1 ZNHIT2
ZRSR2 ZSCAN22 ZSCAN29 ZWINT ZZZ3

Study: PMID:19822575
